# mitochondrial glycyl-tRNA aminoacylation

Organism: Canis lupus familiaris
Source: Gene Ontology annotations
Aspect: biological process
Evidence codes: IBA biological aspect of ancestor; IEA electronic annotation

The process of coupling glycine to glycyl-tRNA in a mitochondrion, catalyzed by glycyl-tRNA synthetase. In tRNA aminoacylation, the amino acid is first activated by linkage to AMP and then transferred to either the 2'- or the 3'-hydroxyl group of the 3'-adenosine residue of the tRNA.

Genes annotated directly (1):
- GARS1 (glycyl-tRNA synthetase 1): involved in, IBA; IEA

Identifier: GO:0070150
Parent terms: is a glycyl-tRNA aminoacylation; is a tRNA aminoacylation for mitochondrial protein translation
